Organism: Canis lupus familiaris
Source: Gene Ontology annotations
Aspect: biological process
Evidence codes: IBA biological aspect of ancestor

Genes annotated directly (1):
- CHRNB4 (cholinergic receptor nicotinic beta 4 subunit): involved in, IBA

GO term: synaptic transmission involved in micturition
The process of communication from a neuron to a smooth muscle in the bladder that contributes to the expulsion of urine from the body.
Identifier: GO:0060084
Parent terms: is a neuromuscular synaptic transmission; part of micturition
